Organism: Homo sapiens
Source: Harmonizome dataset WikiPathways Pathways 2014
Set type: pathway

Genes (76):
CASK, CASP1, CASP8, CCNE1, CUL1, FBXW7, GP1BB, GPR37, HSPA14, HSPA1A, HSPA1B, HSPA1L, HSPA2, HSPA4, HSPA5, HSPA6, HSPA7, HSPA8, HSPA9, PRKN, PSMC1, PSMC2, PSMC3, PSMC4, PSMC5,
PSMC6, PSMD1, PSMD10, PSMD11, PSMD12, PSMD13, PSMD14, PSMD2, PSMD3, PSMD4, PSMD5, PSMD6, PSMD7, PSMD8, PSMD9, RNF19A, SEPTIN5, SIAH1, SIAH2, SNCA, SNCAIP, SNORD14C, SNORD14D, STUB1, TUBA1A,
TUBA1B, TUBA1C, TUBA3C, TUBA3D, TUBA3E, TUBA4A, TUBA4B, TUBA8, TUBAL3, TUBB, TUBB1, TUBB2A, TUBB2B, TUBB3, TUBB4A, TUBB4B, TUBB6, TUBB8, TUBBP5, UBA1, UBE2G1, UBE2G2, UBE2J1, UBE2J2, UBE2L3,
UBE2L6

Gene list: Parkin-Ubiquitin Proteasomal System pathway(Homo sapiens)
Link: http://www.wikipathways.org/instance/WP2359_r72121
